GO term: pH-gated monoatomic ion channel activity
Species: Xenopus tropicalis
Database: Gene Ontology annotations
Description: Enables the transmembrane transfer of an inorganic ion by a channel that opens in response to a change in proton concentration (pH).
Identifier: GO:0160128
Synonyms: proton-gated ion channel activity
Parent terms: is a ligand-gated monoatomic ion channel activity
Child terms with annotated genes: pH-gated chloride channel activity (1); pH-gated sodium channel activity (1)
Aspect: molecular function
Evidence codes: IEA electronic annotation

Genes annotated directly (1):
- asic1 (acid sensing ion channel subunit 1): enables, IEA

Further genes annotated to more specific terms (2):
LOC116411522, pacc1
